5S rRNA binding
Homo sapiens, Gene Ontology annotations

Binding to a 5S ribosomal RNA, the smallest RNA constituent of a ribosome.

Identifier: GO:0008097
Parent terms: is a rRNA binding
Aspect: molecular function
Evidence codes: IBA biological aspect of ancestor; IDA direct assay; IEA electronic annotation; IMP mutant phenotype

Genes annotated directly (10):
- EEF2 (eukaryotic translation elongation factor 2): enables, IEA
- GTF3A (general transcription factor IIIA): enables, IDA PMID:24120868
- MDM2 (MDM2 proto-oncogene): enables, IDA PMID:24120868
- MRPL18 (mitochondrial ribosomal protein L18): enables, IDA PMID:21685364; IBA
- NOP53 (NOP53 ribosome biogenesis factor): enables, IDA PMID:24120868; IBA
- RPF2 (ribosome production factor 2 homolog): enables, IDA PMID:24120868
- RPL11 (ribosomal protein L11): enables, IMP PMID:18560357
- RPL5 (ribosomal protein L5): enables, IDA PMID:18560357; IEA
- RRS1 (regulator of ribosome synthesis 1): enables, IDA PMID:24120868
- TST (thiosulfate sulfurtransferase): enables, IDA PMID:20663881; IDA PMID:21685364
